Curated Gene Ontology annotations of one organism
Evidence codes: ISS sequence or structural similarity

mitochondrial inner membrane (cellular component, GO:0005743)
- MT-CYB (Cytochrome b): located in, ISS

Organism: Sorex shinto
